POLE4
Homo sapiens, miEAA, miRTarBase mature

microRNAs (6):
hsa-miR-7-5p, hsa-miR-15a-5p, hsa-miR-16-5p, hsa-miR-15b-5p, hsa-miR-155-5p, hsa-miR-195-5p
